Organism: Caenorhabditis elegans
Source: WormEnrichr library GO Biological Process 2018
Set type: genes annotated to a Gene Ontology biological process

Genes (34):
- cpg-2 (Chondroitin proteoglycan-2)
- nop-1 (Pseudocleavage protein nop-1)
- mlc-4 (Myosin regulatory light chain)
- evl-20 (ADP-ribosylation factor-like protein 2)
- cdc-14 (Tyrosine-protein phosphatase cdc-14)
- ocrl-1 (Rho-GAP domain-containing protein)
- unc-59 (Septin)
- ani-2 (Anillin-like protein 2)
- ptr-2 (SSD domain-containing protein)
- cls-2 (Protein CLASP-2;TOG domain-containing protein)
- rtkn-1 (PH domain-containing protein)
- ani-1 (Anillin-like protein 1)
- act-3 (Actin-3)
- act-2 (Actin-2)
- cyk-4 (Rac GTPase-activating protein 1)
- cdt-1 (CDT1 Geminin-binding domain-containing protein)
- csn-3 (COP9 signalosome complex subunit 3)
- ect-2 (Protein ECT2)
- rack-1 (Small ribosomal subunit protein RACK1)
- icp-1 (Inner centromere protein ARK-binding domain-containing protein)
- act-1 (Actin-1)
- unc-61 (Septin;Septin-type G domain-containing protein)
- cpg-1 (Chondroitin proteoglycan 1)
- csc-1 (Chromosome segregation and cytokinesis defective protein 1)
- mlc-5 (Myosin-2 essential light chain)
- emr-1 (Emerin homolog 1)
- nmy-2 (Myosin-11)
- gld-3 (Defective in germ line development protein 3)
- ani-3 (Anillin-like protein 3)
- ify-1 (Securin-like protein)
- sep-1 (Separin homolog sep-1)
- mbk-2 (Dual specificity tyrosine-phosphorylation-regulated kinase mbk-2)
- lem-2 (LEM protein 2)
- C18B2.5 (G domain-containing protein)

Gene set: cytoskeleton-dependent cytokinesis (GO:0061640)
